Gene set: glial cell differentiation
Species: Homo sapiens
Database: Harmonizome dataset GO Biological Process Annotations 2025
Description: The process in which a relatively unspecialized cell acquires the specialized features of a glial cell. (Gene Ontology, GO_0010001)
Link: http://amigo.geneontology.org/amigo/term/GO:0010001
Set type: biological process
Association: gene-biological process associations from curated gene annotations
Measurement: association by literature curation

Genes (29):
- ADGRG6 (adhesion G protein-coupled receptor G6)
- CDH2 (cadherin 2)
- CDK5 (cyclin dependent kinase 5)
- EGR2 (early growth response 2)
- EIF2B5 (eukaryotic translation initiation factor 2B subunit epsilon)
- ERBB3 (erb-b2 receptor tyrosine kinase 3)
- FGF10 (fibroblast growth factor 10)
- GPC1 (glypican 1)
- GPR157 (G protein-coupled receptor 157)
- HES5 (hes family bHLH transcription factor 5)
- METRN (meteorin, glial cell differentiation regulator)
- MIOS (meiosis regulator for oocyte development)
- MMP24 (matrix metallopeptidase 24)
- MYRF (myelin regulatory factor)
- NFIB (nuclear factor I B)
- PAX2 (paired box 2)
- PHOX2B (paired like homeobox 2B)
- PICK1 (protein interacting with PRKCA 1)
- PTPRZ1 (protein tyrosine phosphatase receptor type Z1)
- QKI (QKI, KH domain containing RNA binding)
- RELN (reelin)
- SHH (sonic hedgehog signaling molecule)
- SLC8A3 (solute carrier family 8 member A3)
- SOX10 (SRY-box transcription factor 10)
- SOX2 (SRY-box transcription factor 2)
- SOX8 (SRY-box transcription factor 8)
- SOX9 (SRY-box transcription factor 9)
- STAT3 (signal transducer and activator of transcription 3)
- TPPP (tubulin polymerization promoting protein)
